MP:0000925 abnormal floor plate morphology
Mus musculus, Enrichr library MGI Mammalian Phenotype 2017

Set type: genes associated with a phenotype

Genes (16):
Apc, Arhgap35, C2cd3, Ccp110, Dync2li1, Ferd3l, Foxp4, Gas1, Gli2, Ift172, Mks1, Noto, Rbl2, Rfx4, Robo3, Sufu
